# BASTADIN 7

Organism: Homo sapiens
Source: Probes & Drugs

Targets (24):
- RYR1 (ryanodine receptor 1): biochemical pActivity 5.2
- ERBB2 (erb-b2 receptor tyrosine kinase 2): biochemical pActivity 5.55
- EGFR (epidermal growth factor receptor): biochemical pActivity 5.82
- AURKB (aurora kinase B): biochemical pActivity 5.58
- EPHB4 (EPH receptor B4): biochemical pActivity 5.11
- FLT3 (fms related receptor tyrosine kinase 3): biochemical pActivity 5.54
- PLK4 (polo like kinase 4): biochemical pActivity 5.72
- CCND1 (cyclin D1): biochemical pActivity 5.58
- ALOX12 (arachidonate 12-lipoxygenase, 12S type): biochemical pActivity 5.64
- PDGFRB (platelet derived growth factor receptor beta): biochemical pActivity 4.99
- TEK (TEK receptor tyrosine kinase): biochemical pActivity 5.75
- SRC (SRC proto-oncogene, non-receptor tyrosine kinase): biochemical pActivity 5.7
- ALOX15 (arachidonate 15-lipoxygenase): biochemical pActivity 5.4
- FLT4 (fms related receptor tyrosine kinase 4): biochemical pActivity 5.5
- NUAK1 (NUAK family kinase 1): biochemical pActivity 5.5
- PTK2 (protein tyrosine kinase 2): biochemical pActivity 5.14
- AURKA (aurora kinase A): biochemical pActivity 5.41
- MET (MET proto-oncogene, receptor tyrosine kinase): biochemical pActivity 5.55
- CDK4 (cyclin dependent kinase 4): biochemical pActivity 5.58
- INSR (insulin receptor): biochemical pActivity 5.36
- BRAF (B-Raf proto-oncogene, serine/threonine kinase): biochemical pActivity 5.36
- MAP3K8 (mitogen-activated protein kinase kinase kinase 8): biochemical pActivity 5.48
- IGF1R (insulin like growth factor 1 receptor): biochemical pActivity 5.77
- KDR (kinase insert domain receptor): biochemical pActivity 5.89
